Organism: Mus musculus
Source: Gene Ontology annotations
Aspect: biological process
Evidence codes: IEA electronic annotation; IMP mutant phenotype

Genes annotated directly (4):
- Fgf10 (fibroblast growth factor 10): acts upstream of or within, IMP (results in commitment to smooth muscle cell) PMID:15800000
- Tbx1 (T-box 1): acts upstream of or within, IMP (occurs in 2nd branchial arch mesenchyme derived from head mesoderm) PMID:18816853; IMP (occurs in 1st branchial arch mandibular component mesenchyme derived from head mesoderm) PMID:18816853; IMP (occurs in 1st branchial arch maxillary component mesenchyme derived from head mesoderm) PMID:18816853; IMP (occurs in 3rd branchial arch mesenchyme derived from head mesoderm) PMID:18816853
- Tbx2 (T-box 2): involved in, IEA
- Tbx3 (T-box 3): involved in, IEA

Further genes annotated to more specific terms (9):
Acvr1, AW551984, Mef2c, Myl2, Nkx2-5, Tbx18, Tbx5, Wnt3a, Wt1

GO term: muscle cell fate commitment
The process in which the cellular identity of muscle cells is acquired and determined.
Identifier: GO:0042693
Parent terms: is a cell fate commitment; part of muscle cell differentiation
Child terms with annotated genes: muscle cell fate determination (2); muscle cell fate specification (1); cardiac muscle cell fate commitment (8)
